# parkinsonism with polyneuropathy

Organism: Homo sapiens
Source: GenCC gene-disease validity submissions

Genes (1):
- UQCRC1 (ubiquinol-cytochrome c reductase core protein 1): limited (autosomal dominant, Ambry Genetics); limited (unknown, Labcorp Genetics (formerly Invitae)) PMID:30788857 PMID:32666668; supportive (autosomal dominant, Orphanet) PMID:33141179

Identifier: MONDO:0036193
